# ribosome biogenesis

Organism: Candida dubliniensis CD36
Source: Gene Ontology annotations
Aspect: biological process
Evidence codes: IEA electronic annotation

A cellular process that results in the biosynthesis of constituent macromolecules, assembly, and arrangement of constituent parts of ribosome subunits; includes transport to the sites of protein synthesis.

Genes annotated directly: acts upstream of or within, IEA (16):
- BMS1 (GTPase)
- CD36_29400 (RNA-binding snoRNP assembly protein)
- CD36_42750 (guanine nucleotide exchange factor)
- CD36_44990 (uncharacterized protein)
- CD36_84320 (small nucleolar ribonucleoprotein SNU13)
- ERB1 (Erb1p)
- GAR1 (H/ACA snoRNP pseudouridylase subunit)
- NOC4 (ribosome biosynthesis protein)
- NOP10 (snoRNP complex protein)
- PES1 (mRNA-binding ribosome synthesis protein)
- RCL1 (rRNA-processing endoribonuclease)
- RPL82 (60S ribosomal protein eL8)
- RPL8B (60S ribosomal protein eL8)
- RPP0 (60S ribosomal protein uL10)
- RRS1 (Rrs1p)
- TSR1 (Tsr1p)

Further genes annotated to more specific terms (36):
- NIP7 (ribosome biogenesis protein NIP7)
- CD36_09090 (uncharacterized protein)
- MPP10 (rRNA-processing protein)
- CD36_17060 (uncharacterized protein)
- CD36_32380 (rRNA-binding ribosome biosynthesis protein)
- UTP18 (Utp18p)
- RPF2 (rRNA-binding ribosome biosynthesis protein)
- CD36_29570 (ribosome biosynthesis protein)
- RPP1 (RNA-binding RNA processing protein)
- FYV5 (Fyv5p)
- UTP13 (Utp13p)
- CD36_28330 (ribonuclease P/MRP protein subunit)
- CD36_19170 (uncharacterized protein)
- CD36_34950 (uncharacterized protein)
- CD36_45730 (RNA-binding GTPase)
- RRP15 (Rrp15p)
- RPS21B (40S ribosomal protein eS21)
- CSI2 (ribosome biogenesis protein BRX1)
- CD36_54440 (uncharacterized protein)
- CD36_19380 (mitochondrial rRNA methyltransferase)
- LAS1 (rRNA-processing protein)
- CD36_82830 (RNA-binding protein)
- BUD21 (Bud21p)
- CD36_32660 (translation initiation factor 6)
- SPB1 (27S pre-rRNA (guanosine2922-2'-O)-methyltransferase)
- SSF1 (rRNA-binding ribosome biosynthesis protein)
- CD36_54510 (uncharacterized protein)
- CD36_05400 (60S ribosomal protein uL30)
- HBR3 (rRNA-binding endoribonuclease)
- RPS28B (40S ribosomal protein eS28)
- CD36_17770 (ribosome biogenesis protein TSR3)
- YST1 (40S ribosomal protein uS2)
- MRT4 (mRNA turnover protein MRT4)
- DIM1 (putative dimethyladenosine transferase)
- CD36_28510 (rRNA-processing protein)
- RPF1 (rRNA-binding ribosome biosynthesis protein)

Identifier: GO:0042254
Synonyms: ribosome biogenesis and assembly
Parent terms: is a ribonucleoprotein complex biogenesis
Child terms with annotated genes: rRNA processing (27); ribosome assembly (4); ribosomal large subunit biogenesis (5); ribosomal small subunit biogenesis (9)
